Organism: Homo sapiens
Source: Enrichr library GO Cellular Component 2026
Set type: genes annotated to a Gene Ontology cellular component
Resource: http://www.geneontology.org/

Genes (52):
ATP2C1 B3GALT6 B4GALT1 GBF1 GCC1 GCNT1 GGTA1 GOLGA2 GOLGA5 GOLGA6A GOLGA6B GOLGA6C GOLGA6D GOLGA8A GOLGA8B GOLGA8G GOLGA8H GOLGA8J GOLGA8K GOLGA8M GOLGA8N GOLGA8O GOLGA8Q GOLGA8R GOLGA8S
GOLGA8T GOLPH3 GOLPH3L GOLT1A GOSR1 GPHRA GPHRB HID1 HLA-A LLGL1 LYSET MAN2A1 NECAB3 RAB21 RAB30 RAB34 SGMS1 SORL1 STX16 TMEM115 TMEM59 TMEM87A TMEM87B XYLT1 YIPF1
YIPF2 YIPF6

Gene set: Golgi Cisterna (GO:0031985)
